miRNA processing
Canis lupus familiaris, Gene Ontology annotations

A process leading to the generation of a functional miRNA. Includes the cleavage of stem-loop RNA precursors into microRNAs (miRNAs). miRNAs are a class of small RNAs that primarily silence genes by blocking the translation of mRNA transcripts into protein, or by increasing the degradation of non-protein-coding RNA transcripts.

Identifier: GO:0035196
Synonyms: gene silencing by miRNA, production of miRNAs; microRNA biogenesis; microRNA processing; microRNA-mediated gene silencing, production of microRNAs; miRNA maturation; miRNA-mediated gene silencing, production of miRNAs
Parent terms: is a regulatory ncRNA processing
Child terms with annotated genes: primary miRNA processing (8); pre-miRNA processing (10)
Aspect: biological process
Evidence codes: IBA biological aspect of ancestor; IEA electronic annotation

Genes annotated directly: involved in, IEA (7):
- TRIM71 (tripartite motif containing 71)
- PUM1 (pumilio RNA binding family member 1)
- TARBP2 (TARBP2 subunit of RISC loading complex)
- SNIP1 (Smad nuclear interacting protein 1)
- AGO2 (argonaute RISC catalytic component 2)
- AGO1 (argonaute RISC component 1)
- DROSHA (drosha ribonuclease III)

Genes annotated directly: involved in, IBA; IEA (5):
LOC119868017, PUM2, SPOUT1, ZC3H7A, ZC3H7B

Further genes annotated to more specific terms (13):
- A0A8I3PS29
- BCDIN3D (BCDIN3 domain containing RNA methyltransferase)
- DDX5 (DEAD-box helicase 5)
- DGCR8 (DGCR8 microprocessor complex subunit)
- DICER1 (dicer 1, ribonuclease III)
- HNRNPA2B1 (heterogeneous nuclear ribonucleoprotein A2/B1)
- LIN28B (lin-28 homolog B)
- LOC119876038 (protein lin-28 homolog A)
- METTL3 (methyltransferase 3, N6-adenosine-methyltransferase complex catalytic subunit)
- PUS10 (pseudouridine synthase 10)
- SRRT (serrate, RNA effector molecule)
- SRSF3 (serine and arginine rich splicing factor 3)
- TUT4 (terminal uridylyl transferase 4)
